Organism: Canis lupus familiaris
Source: Gene Ontology annotations
Aspect: molecular function
Evidence codes: IBA biological aspect of ancestor; IEA electronic annotation

Genes annotated directly (1):
- PPCS (phosphopantothenoylcysteine synthetase): enables, IBA; IEA

GO term: phosphopantothenate--cysteine ligase activity
Catalysis of the reaction: CTP + (R)-4'-phosphopantothenate + L-cysteine = CMP + diphosphate + (R)-4'-phosphopantothenoyl-L-cysteine. Cysteine can be replaced by some of its derivatives.
Identifier: GO:0004632
Synonyms: phosphopantothenate-cysteine ligase activity; phosphopantothenoylcysteine synthetase activity
Parent terms: is a acid-amino acid ligase activity
